GOMF_KINASE_REGULATOR_ACTIVITY
Mus musculus, MSigDB 2026.2.Mm, GO molecular function

kinase regulator activity

Exact source: GO:0019207

Members (310):
Abi1, Abl1, Acsl1, Acvr2b, Adipoq, Afap1l2, Agap2, Agrn, Ahsg, Ajuba, Akap11, Akt1, Akt1s1, Alk, Alkal1, Alkal2, Als2, Angpt4, Ankle2, Ankrd42, Ankrd54, Apc, Areg, Atad3a, Atg13,
Atg14, Axin1, Bccip, Bcl10, Bmp2, Bmp4, Bmp7, Btc, Cab39, Cab39l, Calm1, Calm2, Calm3, Camk2n1, Camk2n2, Casp3, Cav1, Ccdc88a, Ccl5, Ccna1, Ccna2, Ccnb1, Ccnb2, Ccnb3, Ccnc,
Ccnd1, Ccnd2, Ccnd3, Ccne1, Ccne2, Ccnf, Ccng1, Ccng2, Ccnh, Ccni, Ccnj, Ccnjl, Ccnk, Ccnl1, Ccnl2, Ccno, Ccnq, Ccnt1, Ccnt2, Ccny, Ccnyl1, Cd24a, Cd40lg, Cdc37, Cdk5r1,
Cdk5r2, Cdkn1a, Cdkn1b, Cdkn1c, Cdkn2a, Cdkn2b, Cdkn2c, Cdkn2d, Cep43, Cib1, Cimap3, Cit, Cks1b, Cks1brt, Cks2, Cnppd1, Csnk2b, Dab2ip, Daxx, Dazap2, Dbf4, Ddx3x, Dele1, Deptor, Dgkq,
Dnajc3, Dus2, Dusp19, Dusp22, Dusp3, Eef1a1, Efnb2, Egf, Egfr, Elp3, Elp4, Epo, Erbb3, Ercc6, Ereg, Etaa1, Fam20a, Fermt2, Fgf13, Gckr, Gcn1, Gdf2, Ghr, Ghrl, Gprc5a,
Gprc5b, Gprc5c, Gprc5d, Grem1, Grm5, Gskip, Gstp1, Hbegf, Hexim1, Hexim2, Hmgb1, Hsp90ab1, Hspa5, Hspb1, Htr2a, Htra2, Hyal2, Ibtk, Igf1, Igf2, Igtp, Il6st, Inca1, Inka1, Inka2,
Insr, Iqgap1, Irgm1, Irgm2, Irs1, Irs2, Irs3, Irs4, Itprip, Itsn1, Kat2b, Kidins220, Klf4, Lamtor3, Lgals9, Lrp6, Ltf, Ltk, Lyn, Macroh2a1, Malt1, Map2k1, Map2k2, Map3k12, Map3k13,
Map3k20, Mapk8ip2, Mapre3, Mbip, Mlst8, Mnat1, Mob1a, Mob1b, Mob2, Mob3a, Mob3b, Mob3c, Mstn, Mt3, Mtcp1, Nbn, Nck1, Nckap1l, Nek9, Ngf, Nolc1, Nos2, Npm1, Nrg1, P2rx7,
Pak1ip1, Pak2, Parp16, Parp6, Parp8, Parva, Pde8a, Pik3ca, Pik3ip1, Pik3r1, Pik3r2, Pik3r3, Pik3r5, Pik3r6, Pim1, Pja2, Pkia, Pkib, Pkig, Ppef2, Ppp2r5a, Ppp5c, Prex1, Prex2, Prkag1,
Prkag2, Prkag3, Prkar1a, Prkar1b, Prkar2a, Prkar2b, Prkcd, Prkch, Prkd1, Prkra, Prkrip1, Prr5, Prr5l, Ptprb, Ptprc, Qars1, Rab13, Rab29, Rac2, Rack1, Rad50, Ranbp2, Rara, Rasip1, Rgcc,
Rheb, Rhebl1, Rhoh, Rictor, Rplp1, Rplp1rt, Rptor, Rubcn, Samd15, Sap30bp, Sav1, Sh3bp5, Sh3glb1, Slc27a1, Smcr8, Smo, Socs1, Socs3, Socs5, Spdya, Spred1, Spred2, Spry1, Spry2, Spry4,
Stap1, Stk11, Strada, Stradb, Tab1, Taok1, Tcl1, Tcl1b1, Tcl1b2, Tcl1b3, Tcl1b4, Tcl1b5, Tesk1, Tex24, Tgfb1, Tgfbr2, Tnks1bp1, Tom1l1, Topbp1, Tpx2, Trem2, Trib1, Trib3, Trim27, Tsacc,
Ttn, Vac14, Vegfa, Wars1, Washc1, Wdr81, Wdr91, Wnk1, Wnt11, Ywhab
